splicing factor binding
Mus musculus, Gene Ontology annotations

Binding to a protein involved in the process of removing sections of the primary RNA transcript to form the mature form of the RNA.

Identifier: GO:1990935
Parent terms: is a protein binding
Aspect: molecular function
Evidence codes: IEA electronic annotation; IPI physical interaction; ISO sequence orthology; ISS sequence or structural similarity

Genes annotated directly (7):
- Dyrk1a (dual-specificity tyrosine phosphorylation regulated kinase 1a): enables, ISO
- Rbm14 (RNA binding motif protein 14): enables, IPI with Sf3b3 (has input Sf3b3) PMID:31794640; IPI with PR:Q99NB9 (has input PR:Q99NB9) PMID:31794640
- Rbm20 (RNA binding motif protein 20): enables, ISS; IEA; ISO
- Sf3b1 (splicing factor 3b, subunit 1): enables, ISO
- Sf3b4 (splicing factor 3b, subunit 4): enables, ISS; IEA; ISO
- Sf3b5 (splicing factor 3b, subunit 5): enables, IEA; ISO
- Uhmk1 (U2AF homology motif (UHM) kinase 1): enables, ISO
